Organism: Nakaseomyces glabratus CBS 138
Source: Candida Genome Database phenotype annotations (part 6 of 9)
Aspect: observable

Genes whose perturbation gives this phenotype, continued:
- MGA1: null, haploid, systematic mutation set PMID:32819971
- MGL2: null, haploid, systematic mutation set PMID:32819971
- MGM1: null, haploid, systematic mutation set PMID:32819971
- MGM101: null, haploid, systematic mutation set PMID:32819971
- MGP12: null, haploid, systematic mutation set PMID:32819971
- MGR1: null, haploid, systematic mutation set PMID:32819971
- MGR2: null, haploid, systematic mutation set PMID:32819971
- MGR3: null, haploid, systematic mutation set PMID:32819971
- MGS1: null, haploid, systematic mutation set PMID:32819971
- MGT1: null, haploid, systematic mutation set PMID:32819971
- MHF1: null, haploid, systematic mutation set PMID:32819971
- MHF2: null, haploid, systematic mutation set PMID:32819971
- MHO1: null, haploid, systematic mutation set PMID:32819971
- MHP1: null, haploid, systematic mutation set PMID:32819971
- MHR1: null, haploid, systematic mutation set PMID:32819971
- MIC10: null, haploid, systematic mutation set PMID:32819971
- MIC12: null, haploid, systematic mutation set PMID:32819971
- MIC26: null, haploid, systematic mutation set PMID:32819971
- MIC27: null, haploid, systematic mutation set PMID:32819971
- MIC60: null, haploid, systematic mutation set PMID:32819971
- MID1: null, haploid, classical genetics PMID:21252230
- MID2: null, haploid, systematic mutation set PMID:32819971
- MIG1: null, haploid, systematic mutation set PMID:32819971
- MIG2: null, haploid, systematic mutation set PMID:32819971
- MIG3: null, haploid, systematic mutation set PMID:32819971
- MIH1: null, haploid, systematic mutation set PMID:32819971
- MIL1: null, haploid, systematic mutation set PMID:32819971
- MIM1: null, haploid, systematic mutation set PMID:32819971
- MIM2: null, haploid, systematic mutation set PMID:32819971
- MIP1: null, haploid, systematic mutation set PMID:32819971
- MIR1: null, haploid, systematic mutation set PMID:32819971
- MIS1 (trifunctional formate-tetrahydrofolate ligase/methenyltetrahydrofolate cyclohydrolase/methylenetetrahydrofolate dehydrogenase MIS1): null, haploid, systematic mutation set PMID:32819971
- MIT1: null, haploid, systematic mutation set PMID:32819971
- MIX17: null, haploid, systematic mutation set PMID:32819971
- MIX23: null, haploid, systematic mutation set PMID:32819971
- MIY2: null, haploid, systematic mutation set PMID:32819971
- MIY3: null, haploid, systematic mutation set PMID:32819971
- MKK1: null, haploid, systematic mutation set PMID:32819971
- MKS1: null, haploid, classical genetics PMID:33318139; null, haploid, systematic mutation set PMID:32819971
- MKT1 (Mkt1p): null, haploid, systematic mutation set PMID:32819971
- MLC2: null, haploid, systematic mutation set PMID:32819971
- MLH1: null, haploid, systematic mutation set PMID:32819971
- MLH2: null, haploid, systematic mutation set PMID:32819971
- MLH3: null, haploid, systematic mutation set PMID:32819971
- MLO1: null, haploid, systematic mutation set PMID:32819971
- MLO127: null, haploid, systematic mutation set PMID:32819971
- MLO50: null, haploid, systematic mutation set PMID:32819971
- MLP1 (Mlp1p): null, haploid, systematic mutation set PMID:32819971
- MLS1: null, haploid, systematic mutation set PMID:32819971
- MME1: null, haploid, systematic mutation set PMID:32819971
- MMF1: null, haploid, systematic mutation set PMID:32819971
- MMM1: null, haploid, systematic mutation set PMID:32819971; null, haploid, classical genetics PMID:36836353
- MMR1: null, haploid, systematic mutation set PMID:32819971
- MMS1: null, haploid, systematic mutation set PMID:32819971
- MMS2: null, haploid, systematic mutation set PMID:32819971
- MMS21: null, haploid, systematic mutation set PMID:32819971
- MMS22: null, haploid, systematic mutation set PMID:32819971
- MMS4: null, haploid, systematic mutation set PMID:32819971
- MMT2: null, haploid, systematic mutation set PMID:32819971
- MND2: null, haploid, systematic mutation set PMID:32819971
- MNL1: null, haploid, systematic mutation set PMID:32819971
- MNL2: null, haploid, systematic mutation set PMID:32819971
- MNN10: null, haploid, systematic mutation set PMID:32819971
- MNN11: null, haploid, classical genetics PMID:23720756; null, haploid, systematic mutation set PMID:32819971
- MNN14: null, haploid, systematic mutation set PMID:32819971
- MNN2: null, haploid, systematic mutation set PMID:32819971; null, haploid, classical genetics PMID:23720756
- MNN4 (Mnn4p): null, haploid, systematic mutation set PMID:32819971
- MNN5: null, haploid, systematic mutation set PMID:32819971
- MNP1: null, haploid, systematic mutation set PMID:32819971
- MNR2: null, haploid, systematic mutation set PMID:32819971
- MNS1: null, haploid, systematic mutation set PMID:32819971
- MOH1: null, haploid, systematic mutation set PMID:32819971
- MON1: null, haploid, systematic mutation set PMID:32819971
- MON2: null, haploid, systematic mutation set PMID:32819971
- MP65: null, haploid, systematic mutation set PMID:32819971
- MPC1: null, haploid, systematic mutation set PMID:32819971
- MPC2: null, haploid, systematic mutation set PMID:32819971
- MPC3: null, haploid, systematic mutation set PMID:32819971
- MPD1: null, haploid, systematic mutation set PMID:32819971
- MPD2: null, haploid, systematic mutation set PMID:32819971
- MPF1: null, haploid, systematic mutation set PMID:32819971
- MPH1: null, haploid, systematic mutation set PMID:32819971
- MPM1: null, haploid, systematic mutation set PMID:32819971
- MPO1: null, haploid, systematic mutation set PMID:32819971
- MPP6: null, haploid, systematic mutation set PMID:32819971
- MPS3: null, haploid, systematic mutation set PMID:32819971
- MPT5: null, haploid, systematic mutation set PMID:32819971
- MRA1: null, haploid, systematic mutation set PMID:32819971
- MRC1 (chromatin-modulating protein MRC1): null, haploid, systematic mutation set PMID:32819971
- MRE11: null, haploid, systematic mutation set PMID:32819971
- MRF1: null, haploid, systematic mutation set PMID:32819971
- MRH1: null, haploid, systematic mutation set PMID:32819971
- MRH4: null, haploid, systematic mutation set PMID:32819971
- MRI1: null, haploid, systematic mutation set PMID:32819971
- MRK1: null, haploid, systematic mutation set PMID:32819971
- MRL1: null, haploid, systematic mutation set PMID:32819971
- MRM1 (Mrm1p): null, haploid, systematic mutation set PMID:32819971
- MRM2: null, haploid, systematic mutation set PMID:32819971
- MRN1 (Mrn1p): null, haploid, systematic mutation set PMID:32819971
- MRP1: null, haploid, systematic mutation set PMID:32819971
- MRP10: null, haploid, systematic mutation set PMID:32819971
- MRP13: null, haploid, systematic mutation set PMID:32819971
- MRP17: null, haploid, systematic mutation set PMID:32819971
- MRP2: null, haploid, systematic mutation set PMID:32819971
- MRP20: null, haploid, systematic mutation set PMID:32819971
- MRP21: null, haploid, systematic mutation set PMID:32819971
- MRP4: null, haploid, systematic mutation set PMID:32819971
- MRP49: null, haploid, systematic mutation set PMID:32819971
- MRP51: null, haploid, systematic mutation set PMID:32819971
- MRP7: null, haploid, systematic mutation set PMID:32819971
- MRP8: null, haploid, systematic mutation set PMID:32819971
- MRPL1: null, haploid, systematic mutation set PMID:32819971
- MRPL10: null, haploid, systematic mutation set PMID:32819971
- MRPL11: null, haploid, systematic mutation set PMID:32819971
- MRPL13: null, haploid, systematic mutation set PMID:32819971
- MRPL15 (mitochondrial 54S ribosomal protein mL57): null, haploid, systematic mutation set PMID:32819971
- MRPL16: null, haploid, systematic mutation set PMID:32819971
- MRPL17: null, haploid, systematic mutation set PMID:32819971
- MRPL19: null, haploid, systematic mutation set PMID:32819971
- MRPL20: null, haploid, systematic mutation set PMID:32819971
- MRPL22: null, haploid, systematic mutation set PMID:32819971
- MRPL23: null, haploid, systematic mutation set PMID:32819971
- MRPL24: null, haploid, systematic mutation set PMID:32819971
- MRPL25: null, haploid, systematic mutation set PMID:32819971
- MRPL27: null, haploid, systematic mutation set PMID:32819971
- MRPL28: null, haploid, systematic mutation set PMID:32819971
- MRPL3: null, haploid, systematic mutation set PMID:32819971
- MRPL31: null, haploid, systematic mutation set PMID:32819971
- MRPL32: null, haploid, systematic mutation set PMID:32819971
- MRPL35: null, haploid, systematic mutation set PMID:32819971
- MRPL36: null, haploid, systematic mutation set PMID:32819971
- MRPL37 (mitochondrial 54S ribosomal protein mL54): null, haploid, systematic mutation set PMID:32819971
- MRPL4: null, haploid, systematic mutation set PMID:32819971
- MRPL40: null, haploid, systematic mutation set PMID:32819971
- MRPL44: null, haploid, systematic mutation set PMID:32819971
- MRPL49: null, haploid, systematic mutation set PMID:32819971
- MRPL50: null, haploid, systematic mutation set PMID:32819971
- MRPL51: null, haploid, systematic mutation set PMID:32819971
- MRPL6: null, haploid, systematic mutation set PMID:32819971
- MRPL7 (mitochondrial 54S ribosomal protein uL5m): null, haploid, systematic mutation set PMID:32819971
- MRPL8: null, haploid, systematic mutation set PMID:32819971
- MRPL9: null, haploid, systematic mutation set PMID:32819971
- MRPS16: null, haploid, systematic mutation set PMID:32819971
- MRPS17: null, haploid, systematic mutation set PMID:32819971
- MRPS18: null, haploid, systematic mutation set PMID:32819971
- MRPS28: null, haploid, systematic mutation set PMID:32819971
- MRPS35: null, haploid, systematic mutation set PMID:32819971
- MRPS5: null, haploid, systematic mutation set PMID:32819971
- MRPS8: null, haploid, systematic mutation set PMID:32819971
- MRS2: null, haploid, systematic mutation set PMID:32819971
- MRS4: null, haploid, systematic mutation set PMID:32819971
- MRS7: null, haploid, systematic mutation set PMID:32819971
- MRT4: null, haploid, systematic mutation set PMID:32819971
- MRX1: null, haploid, systematic mutation set PMID:32819971
- MRX10 (Mrx10p): null, haploid, systematic mutation set PMID:32819971
- MRX11: null, haploid, systematic mutation set PMID:32819971
- MRX12: null, haploid, systematic mutation set PMID:32819971
- MRX14: null, haploid, systematic mutation set PMID:32819971
- MRX15: null, haploid, systematic mutation set PMID:32819971
- MRX16: null, haploid, systematic mutation set PMID:32819971
- MRX18: null, haploid, systematic mutation set PMID:32819971
- MRX19: null, haploid, systematic mutation set PMID:32819971
- MRX20: null, haploid, systematic mutation set PMID:32819971
- MRX21: null, haploid, systematic mutation set PMID:32819971
- MRX3: null, haploid, systematic mutation set PMID:32819971
- MRX4: null, haploid, systematic mutation set PMID:32819971
- MRX6: null, haploid, systematic mutation set PMID:32819971
- MRX7: null, haploid, systematic mutation set PMID:32819971
- MRX8: null, haploid, systematic mutation set PMID:32819971
- MRX9: null, haploid, systematic mutation set PMID:32819971
- MSA1: null, haploid, systematic mutation set PMID:32819971
- MSA2: null, haploid, systematic mutation set PMID:32819971
- MSB1: null, haploid, systematic mutation set PMID:32819971
- MSB2: null, haploid, systematic mutation set PMID:32819971
- MSB3: null, haploid, systematic mutation set PMID:32819971
- MSC2 (metal cation transporter MSC2): null, haploid, systematic mutation set PMID:32819971
- MSC3: null, haploid, systematic mutation set PMID:32819971
- MSC6: null, haploid, systematic mutation set PMID:32819971
- MSC7: null, haploid, systematic mutation set PMID:32819971
- MSD1 (aspartate--tRNA ligase MSD1): null, haploid, systematic mutation set PMID:32819971
- MSE1: null, haploid, systematic mutation set PMID:32819971
- MSF1: null, haploid, systematic mutation set PMID:32819971
- MSH1: null, haploid, systematic mutation set PMID:32819971
- MSH2: null, haploid, systematic mutation set PMID:32819971; null, haploid, classical genetics PMID:27020939
- MSH3: null, haploid, systematic mutation set PMID:32819971
- MSH4: null, haploid, systematic mutation set PMID:32819971
- MSH5: null, haploid, systematic mutation set PMID:32819971
- MSH6: null, haploid, systematic mutation set PMID:32819971
- MSI1: null, haploid, systematic mutation set PMID:32819971
- MSK1: null, haploid, systematic mutation set PMID:32819971
- MSM1: null, haploid, systematic mutation set PMID:32819971
- MSN1: null, haploid, systematic mutation set PMID:32819971
- MSN2: null, haploid, systematic mutation set PMID:32819971
- MSN4: null, haploid, systematic mutation set PMID:32819971
- MSN5: null, haploid, classical genetics PMID:19332882; null, haploid, systematic mutation set PMID:32819971
- MSO1 (Mso1p): null, haploid, systematic mutation set PMID:32819971
- MSP1: null, haploid, systematic mutation set PMID:32819971
- MSR1: null, haploid, systematic mutation set PMID:32819971
- MSS1 (Mss1p): null, haploid, systematic mutation set PMID:32819971
- MSS11: null, haploid, systematic mutation set PMID:32819971; null, haploid, classical genetics PMID:38239503
- MSS116: null, haploid, systematic mutation set PMID:32819971
- MSS2: null, haploid, systematic mutation set PMID:32819971
- MSS51: null, haploid, systematic mutation set PMID:32819971
- MST1: null, haploid, systematic mutation set PMID:32819971
- MSW1: null, haploid, systematic mutation set PMID:32819971
- MSY1 (tyrosine--tRNA ligase MSY1): null, haploid, systematic mutation set PMID:32819971
- MT-I (MT-I): null, haploid, systematic mutation set PMID:32819971
- MTC1: null, haploid, systematic mutation set PMID:32819971
- MTC2: null, haploid, systematic mutation set PMID:32819971
- MTC3: null, haploid, systematic mutation set PMID:32819971
- MTC4: null, haploid, systematic mutation set PMID:32819971
- MTC5: null, haploid, systematic mutation set PMID:32819971
- MTC6: null, haploid, systematic mutation set PMID:32819971
- MTD1: null, haploid, systematic mutation set PMID:32819971
- MTE1: null, haploid, systematic mutation set PMID:32819971
- MTF1: null, haploid, systematic mutation set PMID:32819971
- MTF2: null, haploid, systematic mutation set PMID:32819971
- MTG1: null, haploid, systematic mutation set PMID:32819971
- MTG2: null, haploid, systematic mutation set PMID:32819971
- MTL1a: null, haploid, systematic mutation set PMID:32819971
- MTM1: null, haploid, systematic mutation set PMID:32819971
- MTO1: null, haploid, systematic mutation set PMID:32819971
- MTQ1: null, haploid, systematic mutation set PMID:32819971
- MTQ2: null, haploid, systematic mutation set PMID:32819971
- MUB1: null, haploid, systematic mutation set PMID:32819971
- MUD1: null, haploid, systematic mutation set PMID:32819971
- MUK1: null, haploid, systematic mutation set PMID:32819971
- MUM2: null, haploid, systematic mutation set PMID:32819971
- MUM3: null, haploid, systematic mutation set PMID:32819971
- MUP1: null, haploid, systematic mutation set PMID:32819971
- MUP3: null, haploid, systematic mutation set PMID:32819971
- MUQ1: null, haploid, systematic mutation set PMID:32819971
- MUS81: null, haploid, systematic mutation set PMID:32819971
- MVB12: null, haploid, systematic mutation set PMID:32819971
- MVP1: null, haploid, systematic mutation set PMID:32819971
- MXR1: null, haploid, systematic mutation set PMID:32819971
- MXR2: null, haploid, systematic mutation set PMID:32819971
- MYG1: null, haploid, systematic mutation set PMID:32819971
- MYO1: null, haploid, systematic mutation set PMID:32819971
- MYO2: null, haploid, systematic mutation set PMID:32819971
- MYO3: null, haploid, systematic mutation set PMID:32819971
- MYO5 (myosin 5): null, haploid, systematic mutation set PMID:32819971
- MZM1: null, haploid, systematic mutation set PMID:32819971
- NAA20: null, haploid, systematic mutation set PMID:32819971
- NAA25: null, haploid, systematic mutation set PMID:32819971
- NAB6 (Nab6p): null, haploid, systematic mutation set PMID:32819971
- NAM2: null, haploid, systematic mutation set PMID:32819971
- NAM7: null, haploid, systematic mutation set PMID:32819971
- NAM8: null, haploid, systematic mutation set PMID:32819971
- NAM9: null, haploid, systematic mutation set PMID:32819971
- NAP1: null, haploid, systematic mutation set PMID:32819971
- NAS2: null, haploid, systematic mutation set PMID:32819971
- NAS6: null, haploid, systematic mutation set PMID:32819971
- NAT1: null, haploid, systematic mutation set PMID:32819971
- NAT2: null, haploid, systematic mutation set PMID:32819971
- NAT4: null, haploid, systematic mutation set PMID:32819971
- NAT5: null, haploid, systematic mutation set PMID:32819971
- NBA1: null, haploid, systematic mutation set PMID:32819971
- NBN1: null, haploid, systematic mutation set PMID:32819971
- NBP1: null, haploid, systematic mutation set PMID:32819971
- NBP2: null, haploid, systematic mutation set PMID:32819971
- NCA2: null, haploid, systematic mutation set PMID:32819971
- NCE101: null, haploid, systematic mutation set PMID:32819971
- NCE102: null, haploid, systematic mutation set PMID:32819971
- NCE103: null, haploid, systematic mutation set PMID:32819971
- NCL1: null, haploid, systematic mutation set PMID:32819971
- NCR1: null, haploid, systematic mutation set PMID:32819971
- NCS2: null, haploid, systematic mutation set PMID:32819971
- NCW1: null, haploid, systematic mutation set PMID:32819971
- NCW2: null, haploid, systematic mutation set PMID:32819971
- NDE1: null, haploid, systematic mutation set PMID:32819971
- NDI1: null, haploid, systematic mutation set PMID:32819971
- NDJ1: null, haploid, systematic mutation set PMID:32819971
- NDT80: null, haploid, systematic mutation set PMID:32819971
- NEL1: null, haploid, systematic mutation set PMID:32819971
- NEM1: null, haploid, systematic mutation set PMID:32819971
- NET1: null, haploid, systematic mutation set PMID:32819971
- NFU1 (Nfu1p): null, haploid, systematic mutation set PMID:32819971
- NGK1: null, haploid, systematic mutation set PMID:32819971
- NGL1: null, haploid, systematic mutation set PMID:32819971
- NGL2: null, haploid, systematic mutation set PMID:32819971
- NGL3: null, haploid, systematic mutation set PMID:32819971
- NGR1: null, haploid, systematic mutation set PMID:32819971
- NHP10: null, haploid, systematic mutation set PMID:32819971
- NHX1 (bifunctional K:H/Na:H antiporter NHX1): null, haploid, systematic mutation set PMID:32819971
- NIC96: null, haploid, systematic mutation set PMID:32819971
- NIF3 (uncharacterized protein): null, haploid, systematic mutation set PMID:32819971
- NIP100: null, haploid, systematic mutation set PMID:32819971
- NIS1: null, haploid, systematic mutation set PMID:32819971
- NIT2: null, haploid, systematic mutation set PMID:32819971
- NIT3: null, haploid, systematic mutation set PMID:32819971
- NKP1: null, haploid, systematic mutation set PMID:32819971
- NKP2: null, haploid, systematic mutation set PMID:32819971
- NMA1: null, haploid, systematic mutation set PMID:32819971
- NMA111: null, haploid, systematic mutation set PMID:32819971
- NMD2: null, haploid, systematic mutation set PMID:32819971
- NMD4: null, haploid, systematic mutation set PMID:32819971
- NMD5: null, haploid, systematic mutation set PMID:32819971
- NNF2: null, haploid, systematic mutation set PMID:32819971
- NNK1: null, haploid, systematic mutation set PMID:32819971
- NNR1: null, haploid, systematic mutation set PMID:32819971
- NNR2: null, haploid, systematic mutation set PMID:32819971
- NNT1: null, haploid, systematic mutation set PMID:32819971
- NOB1 (rRNA-binding endoribonuclease): null, haploid, systematic mutation set PMID:32819971
- NOP12: null, haploid, systematic mutation set PMID:32819971
- NOP13: null, haploid, systematic mutation set PMID:32819971
- NOP16: null, haploid, systematic mutation set PMID:32819971
- NOP6: null, haploid, systematic mutation set PMID:32819971
- NOT3: null, haploid, systematic mutation set PMID:32819971
- NOT4: null, haploid, systematic mutation set PMID:32819971
- NOT5: null, haploid, systematic mutation set PMID:32819971
- NOX1: null, haploid, systematic mutation set PMID:32819971; null, haploid, classical genetics PMID:38248926
- NPC2: null, haploid, systematic mutation set PMID:32819971
- NPL3: null, haploid, systematic mutation set PMID:32819971
- NPL6: null, haploid, systematic mutation set PMID:32819971
- NPP1 (nucleotide diphosphatase/phosphodiesterase NPP1): null, haploid, systematic mutation set PMID:32819971
- NPR1: null, haploid, systematic mutation set PMID:32819971
- NPR2: null, haploid, systematic mutation set PMID:32819971
- NPR3: null, haploid, systematic mutation set PMID:32819971
- NPY1: null, haploid, systematic mutation set PMID:32819971
- NQM1: null, haploid, systematic mutation set PMID:32819971
- NRK1: null, haploid, systematic mutation set PMID:32819971
- NRM1: null, haploid, systematic mutation set PMID:32819971
- NRP1: null, haploid, systematic mutation set PMID:32819971
- NSE1: null, haploid, systematic mutation set PMID:32819971
- NSG2 (Nsg2p): null, haploid, systematic mutation set PMID:32819971
- NSI1: null, haploid, systematic mutation set PMID:32819971
- NSR1: null, haploid, systematic mutation set PMID:32819971
- NST1: null, haploid, systematic mutation set PMID:32819971
- NTA1: null, haploid, systematic mutation set PMID:32819971
- NTC20: null, haploid, systematic mutation set PMID:32819971
- NTE1: null, haploid, systematic mutation set PMID:32819971
- NTG1: null, haploid, systematic mutation set PMID:32819971
- NTH1: null, haploid, classical genetics PMID:33356857; null, haploid, systematic mutation set PMID:32819971
- NTH2: null, haploid, systematic mutation set PMID:32819971; null, haploid, classical genetics PMID:33356857
- NTO1: null, haploid, systematic mutation set PMID:32819971
- NUC1 (ribonuclease): null, haploid, systematic mutation set PMID:32819971
- NUD1: null, haploid, systematic mutation set PMID:32819971
- NUM1 (Num1p): null, haploid, systematic mutation set PMID:32819971
- NUP1: null, haploid, systematic mutation set PMID:32819971
- nup116: null, haploid, systematic mutation set PMID:32819971
- NUP120: null, haploid, systematic mutation set PMID:32819971
- NUP2: null, haploid, systematic mutation set PMID:32819971
- NUP42: null, haploid, systematic mutation set PMID:32819971
- NUP53 (FG-nucleoporin NUP53): null, haploid, systematic mutation set PMID:32819971
- NUP60: null, haploid, systematic mutation set PMID:32819971
- NUR1: null, haploid, systematic mutation set PMID:32819971
- NUS1: null, haploid, systematic mutation set PMID:32819971
- NUT1 (Nut1p): null, haploid, systematic mutation set PMID:32819971
- NVJ1: null, haploid, systematic mutation set PMID:32819971
- NVJ2: null, haploid, systematic mutation set PMID:32819971
- NVJ3 (Nvj3p): null, haploid, systematic mutation set PMID:32819971
- NYV1: null, haploid, systematic mutation set PMID:32819971
- OAC1: null, haploid, systematic mutation set PMID:32819971
- OAF1: null, haploid, systematic mutation set PMID:32819971
- OAF3: null, haploid, systematic mutation set PMID:32819971
- OAR1: null, haploid, systematic mutation set PMID:32819971
- OAZ1: null, haploid, systematic mutation set PMID:32819971
- OCA1: null, haploid, systematic mutation set PMID:32819971
- OCA2: null, haploid, systematic mutation set PMID:32819971
- OCA4: null, haploid, systematic mutation set PMID:32819971
- OCA5: null, haploid, systematic mutation set PMID:32819971
- OCA6: null, haploid, systematic mutation set PMID:32819971
- OCH1: repressible, haploid, classical genetics, repressing conditions (+doxycyclin) PMID:33364531
- OCT1: null, haploid, systematic mutation set PMID:32819971
- ODC2: null, haploid, systematic mutation set PMID:32819971
- OGG1: null, haploid, systematic mutation set PMID:32819971
- OLA1: null, haploid, systematic mutation set PMID:32819971
- OM14: null, haploid, systematic mutation set PMID:32819971
- OM45 (Om45p): null, haploid, systematic mutation set PMID:32819971
- OMA1: null, haploid, systematic mutation set PMID:32819971
- OMS1: null, haploid, systematic mutation set PMID:32819971
- OPI10: null, haploid, systematic mutation set PMID:32819971
- OPI3: null, haploid, systematic mutation set PMID:32819971
- OPY1: null, haploid, systematic mutation set PMID:32819971
- OPY2: null, haploid, systematic mutation set PMID:32819971
- ORA1: null, haploid, systematic mutation set PMID:32819971
- ORI1: null, haploid, systematic mutation set PMID:32819971
- ORM1: null, haploid, systematic mutation set PMID:32819971
- ORM2 (sphingolipid homeostasis protein ORM2): null, haploid, systematic mutation set PMID:32819971
- OSH2: null, haploid, systematic mutation set PMID:32819971
- OSH3: null, haploid, systematic mutation set PMID:32819971
- OSH7: null, haploid, systematic mutation set PMID:32819971
- OSM1: null, haploid, systematic mutation set PMID:32819971
- OST3: null, haploid, systematic mutation set PMID:32819971
- OST5: null, haploid, systematic mutation set PMID:32819971
- OST6: null, haploid, systematic mutation set PMID:32819971
- OSW1: null, haploid, systematic mutation set PMID:32819971
- OSW2: null, haploid, systematic mutation set PMID:32819971
- OSW7: null, haploid, systematic mutation set PMID:32819971
- OTU1: null, haploid, systematic mutation set PMID:32819971
- OTU2: null, haploid, systematic mutation set PMID:32819971
- OXA1: null, haploid, systematic mutation set PMID:32819971
- OXP1: null, haploid, systematic mutation set PMID:32819971
- OXR1 (Oxr1p): null, haploid, systematic mutation set PMID:32819971
- OYE2: null, haploid, systematic mutation set PMID:32819971
- PAA1: null, haploid, systematic mutation set PMID:32819971
- PAC1: null, haploid, systematic mutation set PMID:32819971
- PAC10: null, haploid, systematic mutation set PMID:32819971
- PAC11: null, haploid, systematic mutation set PMID:32819971
- PAC2: null, haploid, systematic mutation set PMID:32819971
- PAF1: null, haploid, systematic mutation set PMID:32819971
- PAL1: null, haploid, systematic mutation set PMID:32819971
- PAM1: null, haploid, systematic mutation set PMID:32819971
- PAM17: null, haploid, systematic mutation set PMID:32819971
- PAN1: null, haploid, systematic mutation set PMID:32819971
- PAN2: null, haploid, systematic mutation set PMID:32819971
- PAN3: null, haploid, systematic mutation set PMID:32819971
- PAN5 (2-dehydropantoate 2-reductase PAN5): null, haploid, systematic mutation set PMID:32819971
- PAN6: null, haploid, systematic mutation set PMID:32819971
- PAR32: null, haploid, systematic mutation set PMID:32819971
- PAT1: null, haploid, systematic mutation set PMID:32819971
- PBA1: null, haploid, systematic mutation set PMID:32819971
- PBI1: null, haploid, systematic mutation set PMID:32819971
- PBI2 (Pbi2p): null, haploid, systematic mutation set PMID:32819971
- PBP1: null, haploid, systematic mutation set PMID:32819971
- PBP2: null, haploid, systematic mutation set PMID:32819971
- PBP4 (Pbp4p): null, haploid, systematic mutation set PMID:32819971
- PBS2 (mitogen-activated protein kinase kinase PBS2): null, haploid, classical genetics, mutants also obtained in the BG2 and Cg2633 strain backgrounds PMID:17616630; null, haploid, systematic mutation set PMID:32819971
- PBY1: null, haploid, systematic mutation set PMID:32819971
- PCC1: null, haploid, systematic mutation set PMID:32819971
- PCD1: null, haploid, systematic mutation set PMID:32819971
- PCH2: null, haploid, systematic mutation set PMID:32819971
- PCI8: null, haploid, systematic mutation set PMID:32819971
- PCK1: null, haploid, systematic mutation set PMID:32819971
- PCL1: null, haploid, systematic mutation set PMID:32819971
- PCL10: null, haploid, systematic mutation set PMID:32819971
- PCL2 (cyclin PCL2): null, haploid, systematic mutation set PMID:32819971
- PCL5: null, haploid, systematic mutation set PMID:32819971
- PCL7: null, haploid, systematic mutation set PMID:32819971
- PCL8: null, haploid, systematic mutation set PMID:32819971
- PCP1: null, haploid, systematic mutation set PMID:32819971
- PCS60: null, haploid, systematic mutation set PMID:32819971
- PCT1: null, haploid, systematic mutation set PMID:32819971
- PDA1: null, haploid, systematic mutation set PMID:32819971
- PDB1: null, haploid, systematic mutation set PMID:32819971
- PDC1: null, haploid, classical genetics PMID:15625313; null, haploid, systematic mutation set PMID:32819971
- PDC2: null, haploid, systematic mutation set PMID:32819971; null, haploid, classical genetics PMID:37285346
- PDC5: null, haploid, systematic mutation set PMID:32819971
- PDE1: null, haploid, systematic mutation set PMID:32819971
- PDE2 (3',5'-cyclic-nucleotide phosphodiesterase PDE2): null, haploid, systematic mutation set PMID:32819971
- PDH1: null, haploid, systematic mutation set PMID:32819971; null, haploid, classical genetics PMID:35038899; null, haploid, classical genetics PMID:12557277
- PDL32: null, haploid, systematic mutation set PMID:32819971
- PDP3 (Pdp3p): null, haploid, systematic mutation set PMID:32819971
- PDR1: null, haploid, classical genetics PMID:18385733; null, haploid, systematic mutation set PMID:32819971; null, haploid, classical genetics PMID:16078083; 1 more
- PDR12: null, haploid, systematic mutation set PMID:32819971; null, haploid, classical genetics PMID:35038899
- PDR13: null, haploid, systematic mutation set PMID:32819971; null, haploid, classical genetics PMID:39863615
- PDR16: null, haploid, systematic mutation set PMID:32819971; null, haploid, classical genetics PMID:23939632

Phenotype: viable
The ability to grow under standard growth conditions. For S. cerevisiae, this means that visible colonies are formed from single cells on complete glucose medium (YPD) plates at 30 deg C under normal atmospheric conditions.
Identifier: APO:0000113
Parent terms: is a essentiality
